ZNF711 (Homo sapiens): relations recorded in curated interaction databases

ZNF711 interacts with AIM2 (IntAct/BioGRID) [PMID 25665578]; APEX1 (BioGRID) [PMID 34079125]; BRD1 (BioGRID) [PMID 31753913]; BRD2 (BioGRID) [PMID 31753913]; BRD3 (BioGRID) [PMID 30554943, 31753913]; BRD4 (BioGRID) [PMID 30554943]; CCL22 (IntAct) [PMID 33179750]; CCL24 (IntAct) [PMID 33179750]; CENPA (BioGRID) [PMID 34079125]; COIL (BioGRID) [PMID 34079125]; CUL3 (BioGRID) [PMID 26188516, 35563538]; DDA1 (BioGRID) [PMID 37689310]; H2BC10 (BioGRID) [PMID 34079125]; H2BC4 (BioGRID) [PMID 34079125]; H2BC6 (BioGRID) [PMID 34079125]; H2BC7 (BioGRID) [PMID 34079125]; H2BC8 (BioGRID) [PMID 34079125]; H3-3A (BioGRID) [PMID 36089195]; H3-3B (BioGRID) [PMID 36089195]; H3C1 (IntAct/BioGRID) [PMID 25281560]; H3C10 (IntAct/BioGRID) [PMID 25281560]; H3C11 (IntAct/BioGRID) [PMID 25281560]; H3C12 (IntAct/BioGRID) [PMID 25281560]; H3C2 (IntAct/BioGRID) [PMID 25281560]; H3C3 (IntAct/BioGRID) [PMID 25281560].
ZNF711 interacts with H3C4 (IntAct/BioGRID) [PMID 25281560]; H3C6 (IntAct/BioGRID) [PMID 25281560]; H3C7 (IntAct/BioGRID) [PMID 25281560]; H3C8 (IntAct/BioGRID) [PMID 25281560]; IFNA1 (IntAct) [PMID 33179750]; IFNA13 (IntAct) [PMID 33179750]; IL3 (IntAct) [PMID 33179750]; IL31 (IntAct) [PMID 33179750]; KCTD5 (BioGRID) [PMID 26188516]; KRR1 (BioGRID) [PMID 33961781]; LTA (IntAct) [PMID 33179750]; MNDA (IntAct/BioGRID) [PMID 25665578]; NUP43 (BioGRID) [PMID 37689310]; OPTN (IntAct/BioGRID) [PMID 23414517]; PARP1 (BioGRID) [PMID 34079125]; PHF8 (IntAct/BioGRID) [PMID 20346720, 34356104]; PLEKHA4 (BioGRID) [PMID 31091453]; POLR1E (BioGRID) [PMID 34079125]; PRKN (BioGRID) [PMID 35256949]; PYHIN1 (IntAct/BioGRID) [PMID 25665578]; RNF4 (BioGRID) [PMID 29180619]; RPL23A (BioGRID) [PMID 33961781]; RPL3 (BioGRID) [PMID 33961781]; RPS19 (BioGRID) [PMID 33961781]; XRCC6 (BioGRID) [PMID 30585729].
ZNF711 interacts with YBX2 (BioGRID) [PMID 33961781]; ZNF330 (BioGRID) [PMID 34079125].